Organism: Rattus norvegicus
Source: miEAA, miRWalk GO mature

microRNAs (1):
rno-miR-494-3p

microRNA set: GO0051781 positive regulation of cell division
